GO term: glycine cleavage complex
Species: Rattus norvegicus
Database: Gene Ontology annotations
Description: A protein complex that catalyzes the reversible oxidation of glycine. In E. coli, it has four components: dihydrolipoamide dehydrogenase, glycine dehydrogenase (decarboxylating), lipoyl-GcvH-protein and aminomethyltransferase, also known as L, P, H, and T.
Identifier: GO:0005960
Synonyms: glycine cleavage system; glycine decarboxylase complex; glycine dehydrogenase (decarboxylating) complex; glycine synthase complex
Parent terms: is a oxidoreductase complex; is a transferase complex
Aspect: cellular component
Evidence codes: IBA biological aspect of ancestor; IDA direct assay; IEA electronic annotation

Genes annotated directly (2):
- Amt (aminomethyltransferase): part of, IEA
- Gldc (glycine decarboxylase): part of, IDA PMID:6778858

Genes annotated directly: part of, IEA; IBA (4):
- Gcshl1 (glycine cleavage system protein H like 1)
- Gcsh (glycine cleavage system protein H)
- ENSRNOG00000069283
- AABR07067762.1
